Bradyrhizobium diazoefficiens USDA 110: curated Gene Ontology annotations
Source: UniProt-GOA
Evidence codes: EXP inferred from experiment; IDA direct assay; IEP expression pattern; IMP mutant phenotype; IPI physical interaction; ISS sequence or structural similarity

cytoplasm (cellular component, GO:0005737)
- glnII (Glutamine synthetase): located in, ISS
- glnA (Glutamine synthetase): located in, ISS
- dao (D-amino-acid oxidase): located in, ISS
- hemN (Oxygen-independent coproporphyrinogen III oxidase): located in, ISS

peptidoglycan-based cell wall (cellular component, GO:0009274)
- dao: located in, ISS

plasma membrane (cellular component, GO:0005886)
- pcs (Phosphatidylcholine synthase): located in, ISS
- bsr6460 (Sugar transporter SemiSWEET): located in, EXP PMID:24027245
- fixP (Cbb3-type cytochrome c oxidase subunit FixP): located in, EXP PMID:8386371; located in, EXP PMID:9790980

protein-DNA complex (cellular component, GO:0032993)
- fur (Ferric uptake regulation protein): part of, IPI with RefSeq:NC_004463.1 PMID:12881516; part of, IPI with RefSeq:NC_004463.1 PMID:19298371; part of, IPI with RefSeq:NC_004463.1 PMID:20573962
- irr (Ferric uptake regulation protein): part of, IPI with RefSeq:NC_004463.1 PMID:20573962

2-methylisocitrate dehydratase activity (molecular function, GO:0047456)
- acnA (Aconitate hydratase A): enables, ISS

3',3'-cyclic GMP-AMP synthase activity (molecular function, GO:0140701)
- cdnG (Cyclic dinucleotide synthase CdnG): enables, EXP PMID:34077735

4 iron, 4 sulfur cluster binding (molecular function, GO:0051539)
- acnA: enables, ISS
- hemN: enables, ISS

D(-)-tartrate dehydratase activity (molecular function, GO:0047808)
- tarD (D(-)-tartrate dehydratase): enables, IDA PMID:17144653

D-amino-acid oxidase activity (molecular function, GO:0003884)
- dao: enables, ISS

DNA-binding transcription repressor activity (molecular function, GO:0001217)
- fur: enables, IPI with RefSeq:NC_004463.1 PMID:12881516; enables, IPI with RefSeq:NC_004463.1 PMID:19298371; enables, IPI with RefSeq:NC_004463.1 PMID:20573962

FAD binding (molecular function, GO:0071949)
- dao: enables, ISS

L-tryptophan 2,3-dioxygenase activity (molecular function, GO:0004833)
- kynA (Tryptophan 2,3-dioxygenase): enables, ISS

aconitate hydratase activity (molecular function, GO:0003994)
- acnA: enables, IDA PMID:8892815; enables, ISS

aliphatic nitrilase activity (molecular function, GO:0018762)
- blr3397 (Nitrilase blr3397): enables, IDA PMID:18061298

coproporphyrinogen dehydrogenase activity (molecular function, GO:0051989)
- hemN: enables, ISS

cyanuric acid amidohydrolase activity (molecular function, GO:0018753)
- blr7281 (Cyanuric acid amidohydrolase): enables, EXP PMID:22730121

cysteine desulfurase activity (molecular function, GO:0031071)
- nifS (Cysteine desulfurase): enables, ISS

diadenylate cyclase activity (molecular function, GO:0106408)
- cdnG: enables, EXP PMID:34077735

glutamine synthetase activity (molecular function, GO:0004356)
- glnII: enables, ISS
- glnA: enables, ISS

glycerol kinase activity (molecular function, GO:0004370)
- glpK (Glycerol kinase): enables, ISS

heme binding (molecular function, GO:0020037)
- kynA: enables, ISS

identical protein binding (molecular function, GO:0042802)
- dhaA (Haloalkane dehalogenase): enables, IPI with UniProtKB:P59337 PMID:21635695
- putA (Bifunctional protein PutA): enables, IPI with UniProtKB:Q89E26 PMID:20133651

mRNA 3'-UTR binding (molecular function, GO:0003730)
- acnA: enables, ISS

mRNA binding (molecular function, GO:0003729)
- acnA: enables, ISS

magnesium ion binding (molecular function, GO:0000287)
- tarD: enables, IDA PMID:17144653

nitrilase activity (molecular function, GO:0000257)
- bll6402 (Nitrilase bll6402): enables, IDA PMID:17350705

phosphatidylcholine synthase activity (molecular function, GO:0050520)
- pcs: enables, IDA PMID:14663079

protein binding (molecular function, GO:0005515)
- blr1131 (Thioredoxin domain-containing protein): enables, IPI with UniProtKB:P43221 PMID:23123159
- bll0957 (Amino acid--[acyl-carrier-protein] ligase 1): enables, IPI with UniProtKB:Q89VT6 PMID:23541895
- tlpA (Thiol:disulfide interchange protein TlpA): enables, IPI with UniProtKB:Q89VB6 PMID:23123159
- bsr0959 (Aminoacyl carrier protein 1): enables, IPI with UniProtKB:Q7CWR3 PMID:23541895; enables, IPI with UniProtKB:Q89VT8 PMID:23541895

protein homodimerization activity (molecular function, GO:0042803)
- hemF (Oxygen-dependent coproporphyrinogen-III oxidase): enables, ISS

ribulose-bisphosphate carboxylase activity (molecular function, GO:0016984)
- cbbL (Ribulose bisphosphate carboxylase large chain): enables, EXP PMID:9882445

transcription cis-regulatory region binding (molecular function, GO:0000976)
- fur: enables, IPI with RefSeq:NC_004463.1 PMID:12881516; enables, IPI with RefSeq:NC_004463.1 PMID:19298371; enables, IPI with RefSeq:NC_004463.1 PMID:20573962
- irr: enables, IPI with RefSeq:NC_004463.1 PMID:20573962

D-amino acid catabolic process (biological process, GO:0019478)
- dao: involved in, ISS

L-tryptophan catabolic process (biological process, GO:0006569)
- kynA: involved in, ISS

cellular response to iron ion (biological process, GO:0071281)
- mntH (Divalent metal cation transporter MntH): involved in, EXP PMID:19298371
- irr: involved in, EXP PMID:20573962; involved in, IEP PMID:10746770; involved in, IDA PMID:12881516

glycerol metabolic process (biological process, GO:0006071)
- glpK: involved in, ISS

heme biosynthetic process (biological process, GO:0006783)
- hemN: involved in, ISS

negative regulation of DNA-templated transcription (biological process, GO:0045892)
- fur: involved in, EXP PMID:19298371; involved in, EXP PMID:20573962; involved in, IEP PMID:10746770

phospholipid biosynthetic process (biological process, GO:0008654)
- pcs: involved in, IDA PMID:14663079

propionate catabolic process (biological process, GO:0019543)
- acnA: involved in, ISS

protein homooligomerization (biological process, GO:0051260)
- blr3397: involved in, IDA PMID:18061298
- bll6402: involved in, IDA PMID:17350705
- tarD: involved in, IDA PMID:17144653

regulation of DNA-templated transcription (biological process, GO:0006355)
- irr: involved in, IDA PMID:20573962

tricarboxylic acid cycle (biological process, GO:0006099)
- acnA: involved in, ISS
